Organism: Homo sapiens
Source: MSigDB C2, Enrichment Map gene sets

Genes (6):
- ACAT1 (acetyl-CoA acetyltransferase 1)
- CCL2 (C-C motif chemokine ligand 2)
- CSF1 (colony stimulating factor 1)
- IL6 (interleukin 6)
- LDLR (low density lipoprotein receptor)
- LPL (lipoprotein lipase)

Pathway: BIOCARTA_LDL_PATHWAY
